Relations of Homo sapiens MAF in curated interaction databases, through Pathway Commons

MAF interacts with AHR (IntAct/BioGRID) [PMID 20676092, 20676095]; ATF4 (BIND/IntAct/BioGRID) [PMID 12805554, 20102225, 23661758]; BACH1 (BIND/IntAct) [PMID 12805554, 20102225]; CEBPA (BioGRID) [PMID 17082780]; CREBBP (BIND/BioGRID/HPRD) [PMID 11943779]; EP300 (BIND/BioGRID/HPRD) [PMID 11943779]; ETS1 (BioGRID/HPRD) [PMID 9566892]; FOS (BioGRID/HPRD) [PMID 8108109, 21163924, 23661758]; FOSL1 (IntAct/BioGRID) [PMID 23661758]; HDAC2 (BioGRID) [PMID 17287852]; HERC4 (BioGRID) [PMID 32842143]; HNF4A (BIND) [PMID 14988562]; HNRNPL (BioGRID) [PMID 28611215]; HOXD12 (BioGRID) [PMID 11036080]; HUWE1 (BioGRID) [PMID 32842143]; JUN (HPRD) [PMID 8108109]; JUNB (IntAct) [PMID 23661758]; KDM5B (BioGRID) [PMID 19336002]; MAFA (HPRD) [PMID 12011435]; MAFB (BIND/IntAct/BioGRID) [PMID 12805554, 20102225, 23661758]; MAFG (BioGRID/HPRD) [PMID 12149651]; MYB (BioGRID/HPRD) [PMID 9566892]; NFE2L2 (BioGRID) [PMID 26078718]; OTUB1 (BioGRID) [PMID 32842143, 33627137]; PML (BioGRID) [PMID 19553542].
MAF interacts with PSMA1 (BioGRID) [PMID 32842143]; PSMA3 (BioGRID) [PMID 32842143]; PSMA4 (BioGRID) [PMID 32842143]; PSMA5 (BioGRID) [PMID 32842143]; PSMA6 (BioGRID) [PMID 32842143]; PSMA7 (BioGRID) [PMID 32842143]; PSMB7 (BioGRID) [PMID 32842143]; PSMC1 (BioGRID) [PMID 32842143]; PSMC2 (BioGRID) [PMID 32842143]; PSMC3 (BioGRID) [PMID 32842143]; PSMC4 (BioGRID) [PMID 32842143]; PSMC5 (BioGRID) [PMID 32842143]; PSMC6 (BioGRID) [PMID 32842143]; PSMD1 (BioGRID) [PMID 32842143]; PSMD11 (BioGRID) [PMID 32842143]; PSMD12 (BioGRID) [PMID 32842143]; PSMD13 (BioGRID) [PMID 32842143]; PSMD14 (BioGRID) [PMID 32842143]; PSMD3 (BioGRID) [PMID 32842143]; PSMD4 (BioGRID) [PMID 32842143]; PSMD6 (BioGRID) [PMID 32842143]; PSMD7 (BioGRID) [PMID 32842143]; PSMD8 (BioGRID) [PMID 32842143]; PSME3 (BioGRID) [PMID 32842143]; RNF114 (BioGRID) [PMID 32842143].
MAF interacts with RNF4 (BioGRID) [PMID 29180619]; ROCK2 (IntAct) [PMID 30413785]; SIN3A (BioGRID) [PMID 17287852]; SMARCA5 (BioGRID/HPRD) [PMID 16675956]; SOX9 (BioGRID/HPRD) [PMID 12381733]; STAT3 (IntAct) [PMID 30413785]; UBA1 (BioGRID) [PMID 32842143]; UBE2I (BioGRID) [PMID 19553542]; UBE2O (BioGRID) [PMID 28673317, 32842143]; UBR5 (BioGRID) [PMID 32842143]; USF2 (BioGRID/HPRD) [PMID 9070273]; USP5 (BioGRID) [PMID 28933784, 31197245, 32842143]; USP7 (BioGRID) [PMID 31822558].
MAF is in a complex with ATF4 (IntAct) [PMID 14681455, 23661758, 28186491, 28566324]; BACH1 (IntAct) [PMID 14681455, 20102225, 33809182, 33897412]; BACH2 (IntAct) [PMID 14681455, 23661758, 27052415, 28186491].